# extrinsic cardiomyopathy

Organism: Rattus norvegicus
Source: Rat Genome Database disease ontology annotations
Evidence codes: ISS sequence or structural similarity

A cardiomyopathy that is characterized by the pathology occurring outside of the myocardium.

Genes annotated directly (1):
- Pfkfb3 (6-phosphofructo-2-kinase/fructose-2,6-biphosphatase 3): ISS from MouseDO

Further genes annotated to more specific terms (130):
- Pdcd1 (programmed cell death 1)
- Cd80 (Cd80 molecule)
- RT1-Bb (RT1 class II, locus Bb)
- Tnfsf11 (TNF superfamily member 11)
- Il33 (interleukin 33)
- Cd70 (Cd70 molecule)
- Cd274 (CD274 molecule)
- Ccl7 (C-C motif chemokine ligand 7)
- Pparg (peroxisome proliferator-activated receptor gamma)
- Ccn1 (cellular communication network factor 1)
- Cd86 (CD86 molecule)
- Il17a (interleukin 17A)
- Adam17 (ADAM metallopeptidase domain 17)
- Prkaa2 (protein kinase AMP-activated catalytic subunit alpha 2)
- Ppia (peptidylprolyl isomerase A)
- Rps6 (ribosomal protein S6)
- Cd27 (CD27 molecule)
- Cxcr3 (C-X-C motif chemokine receptor 3)
- Ripk1 (receptor interacting serine/threonine kinase 1)
- Atg7 (autophagy related 7)
- Dnm1l (dynamin 1-like)
- Becn1 (beclin 1)
- Adrb2 (adrenoceptor beta 2)
- Cd55 (CD55 molecule (Cromer blood group))
- Calca (calcitonin-related polypeptide alpha)
- Irf5 (interferon regulatory factor 5)
- Reg3b (regenerating family member 3 beta)
- Col5a2 (collagen type V alpha 2 chain)
- Tnfrsf4 (TNF receptor superfamily member 4)
- Mmp12 (matrix metallopeptidase 12)
- Itgb2 (integrin subunit beta 2)
- Icos (inducible T-cell co-stimulator)
- Tnfsf9 (TNF superfamily member 9)
- Cma1 (chymase 1)
- S100a9 (S100 calcium binding protein A9)
- Cav1 (caveolin 1)
- Tnni3 (troponin I3, cardiac type)
- Cyp11b2 (cytochrome P450, family 11, subfamily b, polypeptide 2)
- Ager (advanced glycosylation end product-specific receptor)
- Atg3 (autophagy related 3)
- Hmgb1 (high mobility group box 1)
- Rxra (retinoid X receptor alpha)
- Tnfrsf11a (TNF receptor superfamily member 11A)
- Cxcl10 (C-X-C motif chemokine ligand 10)
- Il10 (interleukin 10)
- Casp8 (caspase 8)
- Stat6 (signal transducer and activator of transcription 6)
- Ifng (interferon gamma)
- Ido1 (indoleamine 2,3-dioxygenase 1)
- Hamp (hepcidin antimicrobial peptide)
- Slc22a3 (solute carrier family 22 member 3)
- Tnxb (tenascin XB)
- Mif (macrophage migration inhibitory factor)
- Mir21 (microRNA 21)
- Smad3 (SMAD family member 3)
- Nrg1 (neuregulin 1)
- Rorc (RAR-related orphan receptor C)
- Egfr (epidermal growth factor receptor)
- Cd1d1 (CD1d1 molecule)
- Slc22a5 (solute carrier family 22 member 5)
- Dot1l (DOT1 like histone lysine methyltransferase)
- Pik3cg (phosphatidylinositol-4,5-bisphosphate 3-kinase, catalytic subunit gamma)
- Tnfrsf8 (TNF receptor superfamily member 8)
- Adar (adenosine deaminase, RNA-specific)
- Casp3 (caspase 3)
- Ciita (class II, major histocompatibility complex, transactivator)
- Cd40 (CD40 molecule)
- Zc3h12a (zinc finger CCCH type containing 12A)
- Il1rn (interleukin 1 receptor antagonist)
- Ptgs2 (prostaglandin-endoperoxide synthase 2)
- Mmp9 (matrix metallopeptidase 9)
- Cx3cl1 (C-X3-C motif chemokine ligand 1)
- Cd8a (CD8 subunit alpha)
- Cd28 (Cd28 molecule)
- Myh6 (myosin heavy chain 6)
- Il6 (interleukin 6)
- Ptger4 (prostaglandin E receptor 4)
- Fgl2 (fibrinogen-like 2)
- Sele (selectin E)
- Tnfrsf9 (TNF receptor superfamily member 9)
- Tnfrsf11b (TNF receptor superfamily member 11B)
- Foxp3 (forkhead box P3)
- Cast (calpastatin)
- Camp (cathelicidin antimicrobial peptide)
- Agt (angiotensinogen)
- Txn1 (thioredoxin 1)
- S100a8 (S100 calcium binding protein A8)
- Gja1 (gap junction protein, alpha 1)
- Hspa5 (heat shock protein family A (Hsp70) member 5)
- Col1a1 (collagen type I alpha 1 chain)
- Tnf (tumor necrosis factor)
- Prf1 (perforin 1)
- Tnfsf8 (TNF superfamily member 8)
- Lmna (lamin A/C)
- Casp9 (caspase 9)
- Vcam1 (vascular cell adhesion molecule 1)
- Srebf1 (sterol regulatory element binding transcription factor 1)
- Icam1 (intercellular adhesion molecule 1)
- Dsp (desmoplakin)
- Slc22a4 (solute carrier family 22 member 4)
- Plau (plasminogen activator, urokinase)
- Tnfsf4 (TNF superfamily member 4)
- Ccl2 (C-C motif chemokine ligand 2)
- Ace (angiotensin I converting enzyme)
- Srf (serum response factor)
- Bag3 (BAG cochaperone 3)
- Ctla4 (cytotoxic T-lymphocyte-associated protein 4)
- Ifnb1 (interferon beta 1)
- Raf1 (Raf-1 proto-oncogene, serine/threonine kinase)
- Slc25a4 (solute carrier family 25 member 4)
- RT1-Ba (RT1 class II, locus Ba)
- Crp (C-reactive protein)
- Irak1 (interleukin-1 receptor-associated kinase 1)
- Adipoq (adiponectin, C1Q and collagen domain containing)
- Grk2 (G protein-coupled receptor kinase 2)
- Kcna5 (potassium voltage-gated channel subfamily A member 5)
- Mir146b (microRNA 146b)
- Cd40lg (CD40 ligand)
- Il13 (interleukin 13)
- Mmp2 (matrix metallopeptidase 2)
- Sirt1 (sirtuin 1)
- Il21 (interleukin 21)
- Dmd (dystrophin)
- F3 (coagulation factor III, tissue factor)
- Gsn (gelsolin)
- Nos1 (nitric oxide synthase 1)
- Il22 (interleukin 22)
- Cav2 (caveolin 2)
- Spp1 (secreted phosphoprotein 1)
- Lcn2 (lipocalin 2)

Identifier: DOID:3978
Parent terms: is a cardiomyopathy
Child terms with annotated genes: alcoholic cardiomyopathy (11); myocarditis (120); ischemic cardiomyopathy (1)
